Relations of Homo sapiens SMC1A in curated interaction databases, through Pathway Commons

SMC1A interacts with ABCE1 (BioGRID) [PMID 25659154]; ACE2 (BioGRID) [PMID 36057605]; ACIN1 (BioGRID) [PMID 22939629]; ADAR (BioGRID) [PMID 31010829]; ADARB1 (BioGRID) [PMID 32433965]; AIRE (BioGRID) [PMID 20085707]; AKR7A2 (IntAct/BioGRID) [PMID 26496610]; ALB (BioGRID) [PMID 31010829]; ALPI (BioGRID) [PMID 33961781]; AMOT (IntAct/BioGRID) [PMID 23414517]; ANAPC2 (BioGRID) [PMID 34079125]; ANKRD11 (BioGRID) [PMID 31010829]; ANKRD28 (IntAct/BioGRID) [PMID 24255178]; ANKRD55 (BioGRID) [PMID 31620119]; ANLN (BioGRID) [PMID 31586073]; AR (BioGRID) [PMID 35785414]; ARGLU1 (BioGRID) [PMID 35271311]; ARHGAP36 (BioGRID) [PMID 32203420]; ARHGEF10L (BioGRID) [PMID 32203420]; ARHGEF4 (BioGRID) [PMID 32203420]; ARMCX3 (BioGRID) [PMID 22863883]; ATG16L1 (BioGRID) [PMID 30196744]; ATG2A (IntAct/BioGRID) [PMID 20562859]; ATG4C (IntAct/BioGRID) [PMID 20562859]; ATM (IntAct/BioGRID/HPRD) [PMID 11877376, 11877377].
SMC1A interacts with ATR (BioGRID) [PMID 15640246]; ATRX (IntAct/BioGRID) [PMID 20159591]; AURKAIP1 (IntAct/BioGRID) [PMID 29568061]; AURKB (IntAct/BioGRID) [PMID 32707033]; AXL (IntAct/BioGRID) [PMID 35384245]; BAP1 (BioGRID) [PMID 35446349]; BARD1 (BioGRID) [PMID 16391231]; BAZ1A (BioGRID) [PMID 35831314]; BCCIP (BioGRID) [PMID 35831314]; BECN1 (IntAct/BioGRID) [PMID 20562859]; BET1 (IntAct/BioGRID) [PMID 29568061]; BIRC3 (BioGRID) [PMID 30948266]; BLM (HPRD) [PMID 11877377]; BMI1 (IntAct) [PMID 34316702]; BPTF (IntAct/BioGRID) [PMID 26496610]; BRCA1 (IntAct/BioGRID/HPRD) [PMID 11877377, 25184681, 26831064]; BRD4 (BioGRID) [PMID 24945803, 31239290, 32416067]; BRD7 (BioGRID) [PMID 30940648]; C9orf78 (BioGRID) [PMID 35241646]; CAMK2D (IntAct) [PMID 29426014]; CAMKK2 (IntAct/BioGRID) [PMID 20562859]; CASP4 (IntAct/BioGRID) [PMID 17353931]; CCDC175 (BioGRID) [PMID 31010829]; CCDC8 (BioGRID) [PMID 24711643]; CCNF (BioGRID) [PMID 33729478, 36114006].
SMC1A interacts with CDC14A (BioGRID) [PMID 28675297]; CDC34 (BioGRID) [PMID 29564676]; CDC5L (IntAct/BioGRID) [PMID 20467437]; CDCA5 (IntAct/DIP/BioGRID/HPRD) [PMID 17349791, 22885700, 23242214, 23901111, 26186194, 26496610 and 3 more]; CDK2 (BioGRID) [PMID 21319273]; CDK20 (IntAct/BioGRID) [PMID 23602568]; CDK4 (IntAct/BioGRID) [PMID 17353931]; CDK8 (BioGRID) [PMID 20720539]; CEBPA (BioGRID) [PMID 18239623]; CFDP1 (IntAct/BioGRID) [PMID 24981860]; CFTR (IntAct) [PMID 36012204]; CHD2 (IntAct/BioGRID) [PMID 30021884]; CHD3 (BioGRID) [PMID 28977666, 35831314]; CHD4 (BioGRID) [PMID 28977666]; CHEK2 (IntAct/BioGRID) [PMID 23178491]; CHMP4C (BioGRID) [PMID 31586073]; CHTF18 (BioGRID) [PMID 12930902]; CIC (BioGRID) [PMID 29844126]; CIT (BioGRID) [PMID 31586073]; CITED1 (BioGRID) [PMID 33961781]; CKAP5 (BioGRID) [PMID 31010829]; COIL (BioGRID) [PMID 34079125]; COPA (BioGRID) [PMID 35831314]; COPB1 (BioGRID) [PMID 31010829]; COPE (BioGRID) [PMID 35831314].
SMC1A interacts with COPG1 (BioGRID) [PMID 35831314]; CSTF2 (IntAct/BioGRID) [PMID 30021884]; CTCF (IntAct/BioGRID) [PMID 18219272, 33196849]; CUL3 (IntAct/BioGRID) [PMID 21145461, 35563538]; CUL4A (BioGRID) [PMID 32235678]; CUL7 (BioGRID) [PMID 24711643]; CWF19L2 (BioGRID) [PMID 35271311]; CXCR6 (BioGRID) [PMID 35831314]; DBNL (BioGRID) [PMID 35831314]; DCAF15 (BioGRID) [PMID 31452512]; DCPS (BioGRID) [PMID 29478914]; DDB1 (BioGRID) [PMID 31010829]; DDI1 (IntAct/BioGRID) [PMID 26496610]; DDX47 (BioGRID) [PMID 31010829]; DERL1 (BioGRID) [PMID 28137758]; DNM1 (IntAct/BioGRID) [PMID 30021884]; DNM2 (BioGRID) [PMID 31010829]; DOT1L (BioGRID) [PMID 35850772]; DUSP14 (HPRD) [PMID 17112726, 17113138, 17349791]; DUSP2 (BioGRID) [PMID 28675297]; DUSP26 (BioGRID) [PMID 28675297]; E2F1 (BIND) [PMID 12808131]; EED (BioGRID) [PMID 24457600]; EEF1A1 (BioGRID) [PMID 31010829]; EEF1AKMT3 (BioGRID) [PMID 23349634, 33961781].
SMC1A interacts with EFTUD2 (BioGRID) [PMID 28515276, 31010829]; EGFR (BioGRID) [PMID 24797263]; EGLN3 (BioGRID) [PMID 26972000]; EHMT2 (BioGRID) [PMID 20670891]; ELF1 (IntAct/BioGRID) [PMID 35140242]; ELF2 (IntAct/BioGRID) [PMID 35140242]; EMC9 (BioGRID) [PMID 35271311]; EMILIN1 (BioGRID) [PMID 33961781]; EN1 (IntAct/BioGRID) [PMID 35140242]; EP300 (BioGRID) [PMID 24945803, 33742100]; EPS15L1 (IntAct/BioGRID) [PMID 27173435]; ESR1 (BioGRID) [PMID 20348541]; ESR2 (IntAct/BioGRID) [PMID 21182203, 29509190]; ETV3 (IntAct/BioGRID) [PMID 35140242]; EZH2 (BioGRID) [PMID 27634302, 36517590]; FAM174A (BioGRID) [PMID 33961781]; FANCD2 (BioGRID) [PMID 31180492]; FBXO6 (BioGRID) [PMID 22268729]; FBXW7 (BioGRID) [PMID 33658012]; FEV (IntAct/BioGRID) [PMID 35140242]; FGF14 (IntAct/BioGRID) [PMID 32296183]; FGFR3 (IntAct/BioGRID) [PMID 35384245]; FLT1 (IntAct/BioGRID) [PMID 35384245]; FLT3 (IntAct/BioGRID) [PMID 35384245]; FLT4 (IntAct/BioGRID) [PMID 35384245].
SMC1A interacts with FOXB1 (IntAct/BioGRID) [PMID 25609649]; FOXC1 (BioGRID) [PMID 34551306]; FOXG1 (IntAct/BioGRID) [PMID 25609649]; FOXJ2 (IntAct/BioGRID) [PMID 25609649]; FOXL1 (IntAct/BioGRID) [PMID 25609649]; FOXQ1 (IntAct/BioGRID) [PMID 25609649]; FTL (BioGRID) [PMID 33961781]; GABARAPL2 (IntAct) [PMID 20562859]; GANAB (BioGRID) [PMID 35831314]; GANC (IntAct/BioGRID) [PMID 26496610]; GATA4 (BioGRID) [PMID 35182466]; GCC1 (IntAct/BioGRID) [PMID 26496610]; GCN1 (BioGRID) [PMID 31010829]; GOLGA2 (IntAct/BioGRID) [PMID 29568061]; GRM3 (IntAct/BioGRID) [PMID 30021884]; GTF3C3 (BioGRID) [PMID 31010829]; GTF3C4 (IntAct/BioGRID) [PMID 27173435]; H2AX (BioGRID) [PMID 26095369]; H2BC3 (BioGRID) [PMID 27248496]; H3-3A (BioGRID) [PMID 36089195]; H3-3B (BioGRID) [PMID 36089195]; H3C1 (IntAct/BioGRID) [PMID 26527279, 29568061, 36089195]; H3C10 (IntAct/BioGRID) [PMID 26527279, 29568061, 36089195]; H3C11 (IntAct/BioGRID) [PMID 26527279, 29568061, 36089195]; H3C12 (IntAct/BioGRID) [PMID 26527279, 29568061, 36089195].
SMC1A interacts with H3C2 (IntAct/BioGRID) [PMID 26527279, 29568061, 36089195]; H3C3 (IntAct/BioGRID) [PMID 26527279, 29568061, 36089195]; H3C4 (IntAct/BioGRID) [PMID 26527279, 29568061, 36089195]; H3C6 (IntAct/BioGRID) [PMID 26527279, 29568061, 36089195]; H3C7 (IntAct/BioGRID) [PMID 26527279, 29568061, 36089195]; H3C8 (IntAct/BioGRID) [PMID 26527279, 29568061, 36089195]; H4C1 (BioGRID) [PMID 30804502]; H4C11 (BioGRID) [PMID 30804502]; H4C12 (BioGRID) [PMID 30804502]; H4C13 (BioGRID) [PMID 30804502]; H4C14 (BioGRID) [PMID 30804502]; H4C15 (BioGRID) [PMID 30804502]; H4C16 (BioGRID) [PMID 30804502]; H4C2 (BioGRID) [PMID 30804502]; H4C3 (BioGRID) [PMID 30804502]; H4C4 (BioGRID) [PMID 30804502]; H4C5 (BioGRID) [PMID 30804502]; H4C6 (BioGRID) [PMID 30804502]; H4C8 (BioGRID) [PMID 30804502]; H4C9 (BioGRID) [PMID 30804502]; HAND2 (BioGRID) [PMID 31010829]; HAUS2 (BioGRID) [PMID 35271311]; HAUS3 (IntAct/BioGRID) [PMID 26496610]; HDAC1 (BioGRID) [PMID 35831314]; HDAC11 (IntAct/BioGRID) [PMID 23752268].
SMC1A interacts with HDAC2 (BioGRID) [PMID 35831314]; HDAC5 (BioGRID) [PMID 21081666]; HDAC8 (IntAct/BioGRID) [PMID 23752268]; HDDC3 (BioGRID) [PMID 33961781]; HIP1R (BioGRID) [PMID 31010829]; HLTF (IntAct/BioGRID) [PMID 26496610]; HMGN5 (BioGRID) [PMID 35271311]; HNF4A (BIND) [PMID 14988562]; HNRNPA2B1 (IntAct/BioGRID) [PMID 30021884]; HNRNPH1 (BioGRID) [PMID 31010829]; HNRNPU (BioGRID) [PMID 31010829]; HSF1 (IntAct/BioGRID) [PMID 27173435]; HSPA8 (BioGRID) [PMID 31010829]; INTS3 (BioGRID) [PMID 31010829]; IRF3 (IntAct/BioGRID) [PMID 25609649]; ITLN1 (BioGRID) [PMID 33961781]; ITSN1 (IntAct) [PMID 35914814]; IVNS1ABP (IntAct/BioGRID) [PMID 27173435]; JUN (IntAct) [PMID 25609649]; KCTD2 (IntAct/BioGRID) [PMID 26496610]; KDM1B (BioGRID) [PMID 20670891]; KIAA1191 (IntAct/BioGRID) [PMID 26496610]; KIAA2012 (BioGRID) [PMID 31010829]; KIF13A (BioGRID) [PMID 22863883]; KIF14 (BioGRID) [PMID 31586073].
SMC1A interacts with KLF12 (IntAct/BioGRID) [PMID 35140242]; KLF16 (IntAct/BioGRID) [PMID 35140242]; KLHL20 (BioGRID) [PMID 33961781]; LARP7 (BioGRID) [PMID 29845934]; LHX1 (IntAct/BioGRID) [PMID 35140242]; LHX2 (IntAct/BioGRID) [PMID 35140242]; LIN9 (BioGRID) [PMID 31010829]; LMNA (BioGRID) [PMID 30419336]; LRRK2 (IntAct) [PMID 31046837]; LSM1 (BioGRID) [PMID 35271311]; LSM14B (IntAct/BioGRID) [PMID 26496610]; MAD2L2 (BioGRID) [PMID 30154076]; MAGEA9 (BioGRID) [PMID 33961781]; MAGEA9B (BioGRID) [PMID 33961781]; MAP2K2 (BioGRID) [PMID 33961781]; MATR3 (BioGRID) [PMID 29511296, 31010829]; MAU2 (BioGRID) [PMID 31010829, 35271311]; MAX (BIND) [PMID 12808131]; MBD2 (BioGRID) [PMID 35831314]; MBD3 (BioGRID) [PMID 35831314]; MCM2 (IntAct/BioGRID) [PMID 27173435]; MCM4 (IntAct/BioGRID) [PMID 27173435]; MCM6 (IntAct/BioGRID/HPRD) [PMID 16438930, 27173435]; MCM7 (IntAct/BioGRID/HPRD) [PMID 16438930, 22939629]; MDC1 (IntAct/BioGRID/HPRD) [PMID 12607005, 35831314].
SMC1A interacts with MECOM (BioGRID) [PMID 23858473, 30462309]; MEN1 (BioGRID) [PMID 35850772]; MESP1 (BioGRID) [PMID 36413948]; MET (HPRD) [PMID 15546961]; MEX3C (IntAct) [PMID 22863774]; MGA (BioGRID) [PMID 31010829]; MGARP (BioGRID) [PMID 33961781]; MGME1 (IntAct/BioGRID) [PMID 26496610]; MGMT (BioGRID) [PMID 16226712]; MKI67 (BioGRID) [PMID 31010829]; MKRN1 (BioGRID) [PMID 32460013]; MLH1 (BioGRID) [PMID 17148452]; MOB3C (BioGRID) [PMID 37536630]; MRE11 (BioGRID) [PMID 18763866]; MRPL50 (IntAct/BioGRID) [PMID 26496610]; MSH2 (HPRD) [PMID 14657349]; MSH6 (BioGRID) [PMID 14657349]; MST1R (IntAct/BioGRID) [PMID 35384245]; MTA1 (BioGRID) [PMID 35831314]; MTA2 (BioGRID) [PMID 35831314]; MTF1 (BioGRID) [PMID 28416769]; MTUS1 (IntAct/BioGRID) [PMID 26496610]; MYC (BIND/IntAct/BioGRID) [PMID 12808131, 17353931, 29467282, 35013218, 36424410]; NBN (BioGRID) [PMID 18763866]; NCL (BioGRID) [PMID 27049334, 31010829].
SMC1A interacts with NDC80 (IntAct/BioGRID/HPRD) [PMID 9295362, 23361318, 26344197]; NDN (IntAct/BioGRID) [PMID 32529326]; NEK6 (IntAct) [PMID 17353931]; NEK7 (IntAct/BioGRID) [PMID 32707033]; NEK9 (BioGRID) [PMID 35271311]; NEMF (BioGRID) [PMID 35831314]; NF2 (BioGRID) [PMID 26549023]; NFIX (IntAct/BioGRID) [PMID 35140242]; NFKBIA (BioGRID) [PMID 32912968]; NGEF (BioGRID) [PMID 32203420]; NIPBL (BioGRID) [PMID 20720539, 31010829, 35271311]; NOTCH1 (IntAct/BioGRID) [PMID 23022380]; NR2C2 (BioGRID) [PMID 30463901]; NR3C1 (BioGRID) [PMID 35271311]; NRBP2 (IntAct/BioGRID) [PMID 32707033]; NSMCE2 (BioGRID) [PMID 22751501]; NTRK1 (BioGRID) [PMID 25921289]; NUF2 (IntAct/BioGRID) [PMID 26496610]; NUMA1 (BioGRID/HPRD) [PMID 11590136]; NUP43 (BioGRID) [PMID 26912792]; NUP98 (DIP) [PMID 18832153]; OBSL1 (BioGRID) [PMID 24711643]; OR5B3 (IntAct/BioGRID) [PMID 30021884]; OSBPL3 (IntAct/BioGRID) [PMID 26496610]; OTUD4 (BioGRID) [PMID 31010829].
SMC1A interacts with PARP1 (BioGRID) [PMID 34079125]; PAX6 (IntAct/BioGRID) [PMID 35140242]; PAXIP1 (BioGRID) [PMID 17925232]; PCBP1 (BioGRID) [PMID 27684187]; PCNA (IntAct) [PMID 26030842]; PDCD11 (BioGRID) [PMID 31010829]; PDS5A (IntAct/DIP/BioGRID/HPRD) [PMID 11590136, 15855230, 17112726, 17113138, 17349791, 23242214 and 4 more]; PDS5B (IntAct/DIP/BioGRID/HPRD) [PMID 15855230, 17112726, 17113138, 17349791, 23242214, 26344197 and 3 more]; PEX1 (IntAct/BioGRID) [PMID 26496610]; PEX3 (BioGRID) [PMID 34079125]; PHB1 (BioGRID) [PMID 27025967]; PHF1 (BioGRID) [PMID 18385154]; PIH1D1 (BioGRID) [PMID 28515276]; PINK1 (BioGRID) [PMID 31300519]; PLEKHA4 (BioGRID) [PMID 31091453]; PLK1 (IntAct/BioGRID) [PMID 26344197, 27173435]; POLA1 (IntAct/BioGRID/HPRD) [PMID 16438930]; POLE (BioGRID) [PMID 26344197]; POLR1A (BioGRID) [PMID 35831314]; POLR1G (BioGRID) [PMID 34079125]; POLR2A (BioGRID) [PMID 21880767]; POLR2C (BioGRID) [PMID 34079125]; PPIE (BioGRID) [PMID 24981860]; PRKAA2 (IntAct/BioGRID) [PMID 20562859]; PRKDC (BioGRID) [PMID 31010829].
SMC1A interacts with PRKN (BioGRID) [PMID 35256949, 35509820]; PRPF19 (IntAct/BioGRID) [PMID 26496610]; PRPF31 (BioGRID) [PMID 31010829]; PRPF6 (BioGRID) [PMID 31010829]; PRPF8 (BioGRID) [PMID 28515276]; PRR12 (BioGRID) [PMID 31010829]; PSD3 (BioGRID) [PMID 31010829]; PSMC2 (IntAct/BioGRID) [PMID 26186194, 28514442, 33961781]; PTPA (BioGRID) [PMID 23242214]; PTPMT1 (BioGRID) [PMID 28675297]; PTPRS (BioGRID) [PMID 28675297]; RAB9A (IntAct/BioGRID) [PMID 29568061]; RAD21 (IntAct/DIP/BioGRID/HPRD) [PMID 10931856, 11590136, 15737063, 17112726, 17113138, 17349791 and 16 more]; RAD50 (BioGRID) [PMID 18763866]; RAE1 (IntAct/DIP/BioGRID) [PMID 18832153]; RB1CC1 (BioGRID) [PMID 34226595]; RBBP4 (BioGRID) [PMID 35831314]; RBBP7 (BioGRID) [PMID 35831314]; RBM10 (BioGRID) [PMID 31010829]; RBM14 (BioGRID) [PMID 22939629]; RBM15 (BioGRID) [PMID 31010829]; REC8 (IntAct/BioGRID) [PMID 24981860, 33961781]; RFC1 (IntAct/BioGRID/HPRD) [PMID 16438930, 26344197]; RIF1 (BioGRID) [PMID 31010829]; RING1 (BioGRID) [PMID 36413948].
SMC1A interacts with RIPK4 (IntAct/BioGRID) [PMID 26972000]; RNF126 (BioGRID) [PMID 26508657]; RNF2 (BioGRID) [PMID 24457600]; RORA (BioGRID) [PMID 31010829]; RPA1 (BioGRID) [PMID 24332808]; RPA2 (BioGRID) [PMID 24332808]; RPA3 (BioGRID) [PMID 24332808]; RPGR (BioGRID/HPRD) [PMID 16043481]; RPL11 (BioGRID) [PMID 31010829]; RSRC1 (BioGRID) [PMID 35271311]; SAP30 (IntAct/BioGRID) [PMID 26496610]; SAT2 (IntAct/BioGRID) [PMID 30021884]; SCARNA22 (BioGRID) [PMID 22751105]; SCYL1 (BioGRID) [PMID 35831314]; SDF4 (BioGRID) [PMID 26186194]; SF3A2 (BioGRID) [PMID 26344197]; SF3B1 (BioGRID) [PMID 31010829]; SF3B3 (BioGRID) [PMID 22939629, 26344197, 31010829]; SFXN1 (IntAct/BioGRID) [PMID 29568061]; SGO1 (IntAct/DIP/BioGRID) [PMID 23242214]; SIRT6 (BioGRID) [PMID 24169447]; SIX1 (BioGRID) [PMID 35271311]; SLC16A11 (IntAct) [PMID 28666119]; SLFN11 (BioGRID) [PMID 33536335]; SLX4 (BioGRID) [PMID 37071664].
SMC1A interacts with SMARCA5 (BioGRID) [PMID 12198550, 35831314]; SMARCAD1 (BioGRID) [PMID 21549307]; SMARCB1 (IntAct) [PMID 30108113]; SMC2 (BioGRID) [PMID 22939629, 26344197]; SMC3 (IntAct/DIP/BioGRID/HPRD) [PMID 9789013, 10931856, 11590136, 11877376, 12759374, 17112726 and 17 more]; SMC4 (BioGRID) [PMID 26344197]; SNAI1 (BioGRID) [PMID 29331416]; SNRNP200 (BioGRID) [PMID 31010829]; SNW1 (IntAct/BioGRID) [PMID 20467437]; SNX3 (IntAct/BioGRID) [PMID 26496610]; SOX2 (IntAct/BioGRID) [PMID 28794006, 35140242]; SP7 (IntAct/BioGRID) [PMID 35140242]; SPAG9 (IntAct/BioGRID) [PMID 27173435]; SRRM1 (BioGRID) [PMID 16159877]; SRSF6 (BioGRID) [PMID 35271311]; SSU72 (IntAct/BioGRID) [PMID 20818333]; STAG1 (IntAct/BioGRID/HPRD) [PMID 10931856, 11076961, 11590136, 17112726, 17113138, 17349791 and 7 more]; STAG2 (IntAct/DIP/BioGRID/HPRD) [PMID 10931856, 11590136, 17112726, 17113138, 17349791, 19629043 and 9 more]; STAG3 (BioGRID) [PMID 11483963]; STAU1 (BioGRID) [PMID 23125841, 30948266]; STIP1 (BioGRID) [PMID 33239621]; STK38L (IntAct) [PMID 30108113]; STYXL1 (IntAct/BioGRID) [PMID 17353931]; SUB1 (BioGRID) [PMID 35271311]; SUMO2 (BioGRID) [PMID 32786267].
SMC1A interacts with SYCP3 (BioGRID) [PMID 12759374]; TEAD1 (IntAct/BioGRID) [PMID 35140242]; TEAD2 (IntAct/BioGRID) [PMID 25609649]; TGFB1 (BioGRID) [PMID 27684187]; TGOLN2 (IntAct/BioGRID) [PMID 29568061]; THRA (BioGRID) [PMID 17242407]; THRAP3 (BioGRID) [PMID 31010829]; THRB (BioGRID) [PMID 17242407]; TIPARP (BioGRID) [PMID 35439318]; TLX3 (IntAct/BioGRID) [PMID 35140242]; TNFRSF21 (IntAct/BioGRID) [PMID 30021884]; TOP3B (BioGRID) [PMID 34709727]; TP53BP1 (BioGRID) [PMID 35831314]; TRIM24 (BioGRID) [PMID 35803934]; TRIM29 (BioGRID) [PMID 26095369]; TRIM43 (BioGRID) [PMID 30420784]; TRIM67 (BioGRID) [PMID 36215168]; TRIM72 (BioGRID) [PMID 31010829]; TUBA1A (IntAct/BioGRID) [PMID 29568061]; TUBA1B (BioGRID) [PMID 31010829]; TUBA1C (BioGRID) [PMID 31010829]; TUBB4B (BioGRID) [PMID 31010829]; TUFM (IntAct/BioGRID) [PMID 30021884]; UBC (BioGRID) [PMID 31010829]; UBR5 (BioGRID) [PMID 32867711].
SMC1A interacts with USP13 (IntAct/BioGRID) [PMID 19615732, 26496610, 31010829, 33334891, 35271311]; USP15 (IntAct/BioGRID) [PMID 27173435]; USP32 (IntAct/BioGRID) [PMID 19615732]; USP37 (BioGRID) [PMID 26299517]; VIRMA (BioGRID) [PMID 29507755]; VPS33A (BioGRID) [PMID 29778605]; VSIG4 (BioGRID) [PMID 33961781]; VTA1 (BioGRID) [PMID 35831314]; WAPL (IntAct/DIP/BioGRID) [PMID 17112726, 17113138, 20360068, 23242214, 26496610, 31010829 and 1 more]; WDR76 (BioGRID) [PMID 31353912]; WFDC5 (BioGRID) [PMID 17112726]; WNK2 (IntAct/BioGRID) [PMID 30021884]; WWP2 (BioGRID) [PMID 31048545]; YWHAZ (IntAct/BioGRID) [PMID 26496610]; YY1 (IntAct) [PMID 23531880]; ZBTB7A (BioGRID) [PMID 26446488]; ZC3H18 (BioGRID) [PMID 29298432]; ZDHHC5 (IntAct) [PMID 31402609]; ZNF174 (BioGRID) [PMID 31010829]; ZNF598 (BioGRID) [PMID 28685749]; ZNF608 (BioGRID) [PMID 31010829]; ZRANB1 (BioGRID) [PMID 35944360].
SMC1A is in a complex with BAZ1A (CORUM) [PMID 12198550]; CDCA5 (CORUM) [PMID 15837422]; CHD3 (CORUM) [PMID 12198550]; DDX11 (CORUM) [PMID 17105772]; HDAC1 (CORUM) [PMID 12198550]; HDAC2 (CORUM) [PMID 12198550]; MBD2 (CORUM) [PMID 12198550]; MBD3 (CORUM) [PMID 12198550]; MDC1 (CORUM) [PMID 12607005]; MTA1 (CORUM) [PMID 12198550]; MTA2 (CORUM) [PMID 12198550]; PDS5A (CORUM) [PMID 15837422]; PDS5B (CORUM) [PMID 15837422]; RAD21 (IntAct/CORUM) [PMID 10931856, 11076961, 11250156, 12198550, 14681455, 15837422 and 3 more]; RBBP4 (CORUM) [PMID 12198550]; RBBP7 (CORUM) [PMID 12198550]; SMARCA5 (CORUM) [PMID 12198550]; SMC3 (IntAct/CORUM) [PMID 9789013, 10931856, 11076961, 11250156, 12198550, 14681455 and 4 more]; STAG1 (IntAct/CORUM) [PMID 10931856, 11076961, 11250156, 12198550, 14681455, 32409525]; STAG2 (IntAct/CORUM) [PMID 10931856, 11076961, 11250156, 12198550, 14681455, 30479058 and 1 more]; TP53BP1 (CORUM) [PMID 12607005].